GO term: monounsaturated fatty acid biosynthetic process
Species: Bos taurus
Database: Gene Ontology annotations
Description: The chemical reactions and pathways resulting in the formation of monounsaturated fatty acid.
Identifier: GO:1903966
Synonyms: monounsaturated fatty acid anabolism; monounsaturated fatty acid biosynthesis; monounsaturated fatty acid formation; monounsaturated fatty acid synthesis
Parent terms: is a fatty acid biosynthetic process
Aspect: biological process
Evidence codes: IBA biological aspect of ancestor

Genes annotated directly (1):
- SCD (stearoyl-CoA desaturase): involved in, IBA
